Bombesin receptors
Homo sapiens, HGNC gene groups

Identifier: HGNC group 222

Members (3):
- GRPR (gastrin releasing peptide receptor)
- NMBR (neuromedin B receptor)
- BRS3 (bombesin receptor subtype 3)
